# phosphatidylinositol 3-kinase regulator activity

Organism: Sus scrofa
Source: Gene Ontology annotations
Aspect: molecular function
Evidence codes: IBA biological aspect of ancestor; IEA electronic annotation

Modulates the activity of a phosphatidylinositol 3-kinase (PI3K). Regulatory subunits can link a PI3K catalytic subunit to upstream signaling events and help position the catalytic subunits close to their lipid substrates.

Genes annotated directly (3):
- PIK3R1 (phosphoinositide-3-kinase regulatory subunit 1): enables, IEA
- ATG14 (autophagy related 14): enables, IBA
- WDR91 (WD repeat domain 91): enables, IBA

Further genes annotated to more specific terms (4):
SH3GLB1 IRS2 PIK3IP1 TRIM27

Identifier: GO:0035014
Synonyms: phosphoinositide 3-kinase regulator activity; PI3K regulator activity
Parent terms: is a kinase regulator activity
Child terms with annotated genes: phosphatidylinositol 3-kinase activator activity (2); phosphatidylinositol 3-kinase inhibitor activity (4)
